# tRNA-dihydrouridine47 synthase activity

Organism: Rattus norvegicus
Source: Gene Ontology annotations
Aspect: molecular function
Evidence codes: IEA electronic annotation; ISO sequence orthology; ISS sequence or structural similarity

Catalysis of the reaction: a 5,6-dihydrouracil47 in tRNA + NAD(P) = H+ + a uracil47 in tRNA + NAD(P)H.

Genes annotated directly (1):
- Dus3l (dihydrouridine synthase 3-like): enables, IEA; ISS; ISO

Identifier: GO:0102265
Parent terms: is a tRNA dihydrouridine synthase activity
